Organism: Candida albicans SC5314
Source: Gene Ontology annotations
Aspect: molecular function
Evidence codes: IBA biological aspect of ancestor; IEA electronic annotation; IMP mutant phenotype

Genes annotated directly (5):
- CAALFM_C406770WA (metal cation transporter): enables, IBA
- ZRC1: enables, IBA
- ZRT101: enables, IMP PMID:38427950; IBA
- ZRT2 (low-affinity Zn(2+) transporter): enables, IMP PMID:38427950; IEA
- ZRT3: enables, IMP PMID:38427950; IBA

GO term: zinc ion transmembrane transporter activity
Enables the transfer of zinc (Zn) ions from one side of a membrane to the other.
Identifier: GO:0005385
Parent terms: is a transition metal ion transmembrane transporter activity
Child terms with annotated genes: high-affinity zinc transmembrane transporter activity (1); low-affinity zinc ion transmembrane transporter activity (1)
